Gene set: MP_ABNORMAL_SPERM_FIBROUS_SHEATH_MORPHOLOGY
Species: Mus musculus
Database: MSigDB 2026.2.Mm, Mammalian Phenotype Ontology
Description: any structural anomaly of the unique cytoskeletal component in the principal-piece segment of the sperm flagellum which surrounds the axoneme and outer dense fibers and contains two longitudinal columns that are connected by closely organized semicircular transverse ribs; the fibrous sheath is believed to regulate the degree of flexibility, flagellar motion and shape of the flagellar beat during the lifespan of a sperm cell
Exact source: MP:0030590

Members (35):
- Akap4 (A kinase anchor protein 4)
- Rsph6a (radial spoke head 6 homolog A (Chlamydomonas))
- Spef2 (sperm flagellar 2)
- Cfap91 (cilia and flagella associated protein 91)
- Cabyr (calcium binding tyrosine phosphorylation regulated)
- Mns1 (meiosis-specific nuclear structural protein 1)
- Dnah8 (dynein, axonemal, heavy chain 8)
- Tmem232 (transmembrane protein 232)
- Septin4 (septin 4)
- Ccdc159 (coiled-coil domain containing 159)
- Fbxo24 (F-box protein 24)
- Agbl5 (ATP/GTP binding protein-like 5)
- Cfap69 (cilia and flagella associated protein 69)
- Cfap44 (cilia and flagella associated protein 44)
- Fsip2 (fibrous sheath-interacting protein 2)
- Spag6l (sperm associated antigen 6-like)
- Dnah2 (dynein, axonemal, heavy chain 2)
- Ppp1cc (protein phosphatase 1 catalytic subunit gamma)
- Ct55 (cancer/testis antigen 55)
- Ccdc38 (coiled-coil domain containing 38)
- Neurl1a (neuralized E3 ubiquitin protein ligase 1A)
- Dnali1 (dynein, axonemal, light intermediate polypeptide 1)
- Lrrc46 (leucine rich repeat containing 46)
- Cfap47 (cilia and flagella associated protein 47)
- Ttll9 (tubulin tyrosine ligase-like family, member 9)
- Irgc (immunity related GTPase cinema)
- Ube2b (ubiquitin-conjugating enzyme E2B)
- Tekt4 (tektin 4)
- Eno4 (enolase 4)
- Dynlt2b (dynein light chain Tctex-type 2B)
- Lztfl1 (leucine zipper transcription factor-like 1)
- Spag17 (sperm associated antigen 17)
- Ccdc183 (coiled-coil domain containing 183)
- Cfap119 (cilia and flagella associated protein 119)
- Arl2bp (ADP-ribosylation factor-like 2 binding protein)
